# macrocephaly-autism syndrome

Organism: Mus musculus
Source: Alliance of Genome Resources disease annotations
Evidence codes: IEA electronic annotation; TAS traceable author statement

A syndrome characterized by macrocephaly, facial phenotypes including square outline with frontal bossing, 'dished-out' midface, biparietal narrowing, and long philtrum, developmental delay and autism that has material basis in heterozygous mutation in the PTEN gene on chromosome 10q23.

Associated genes (1):
- Pten (phosphatase and tensin homolog): implicated via orthology, IEA based on PTEN (Hsa) | implicated, TAS (Pten<tm1Engc>) PMID:24470394; TAS (Pten<tm2Mak>) PMID:16675393

Identifier: DOID:0060867
Synonyms: autism spectrum disorder (ASD) with macrocephaly; autism spectrum disorder and macrocephaly; macrocephaly-intellectual disability-autism syndrome
Parent terms: is a autosomal dominant disease; is a autistic disorder; is a syndrome; is a Facies; is a Macrocephaly
